CCIN (Homo sapiens): relations recorded in MSigDB transcription factor motif sets

CCIN has its expression controlled by ATF3; FOXA1; FOXO4; PAX4; POU1F1; POU3F2; ZEB1.